# antioxidant activity

Organism: Arabidopsis thaliana
Source: Gene Ontology annotations
Aspect: molecular function
Evidence codes: IEA electronic annotation

Inhibition of the reactions brought about by dioxygen (O2) or peroxides. Usually the antioxidant is effective because it can itself be more easily oxidized than the substance protected. The term is often applied to components that can trap free radicals, thereby breaking the chain reaction that normally leads to extensive biological damage.

Genes annotated directly: enables, IEA (4):
- PRXQ (Thioredoxin superfamily protein)
- PER1 (1-cysteine peroxiredoxin 1)
- AT3G11630 (Thioredoxin superfamily protein)
- 2-Cys Prx B (2-cysteine peroxiredoxin B)

Further genes annotated to more specific terms (147):
- AT3G52960 (Thioredoxin superfamily protein)
- AT4G31240 (protein kinase C-like zinc finger protein)
- PRX52 (Peroxidase superfamily protein)
- AT3G49960 (Peroxidase superfamily protein)
- AT1G60420 (DC1 domain-containing protein)
- AT1G19550 (Glutathione S-transferase family protein)
- CSD1 (copper/zinc superoxide dismutase 1)
- AT4G33420 (Peroxidase superfamily protein)
- TPX2
- MSD1 (manganese superoxide dismutase 1)
- ABCI5 (Cytochrome C assembly protein)
- RBOHA (respiratory burst oxidase homolog A)
- CM1 (chorismate mutase 1)
- AT2G07773 (cytochrome B/B6 protein)
- AT1G05240 (Peroxidase superfamily protein)
- AT3G45810 (ferric reductase-like transmembrane component family protein)
- APX5 (ascorbate peroxidase 5)
- AT5G14130 (Peroxidase superfamily protein)
- SRX (sulfiredoxin)
- AT5G58400 (Peroxidase superfamily protein)
- GPX3 (glutathione peroxidase 3)
- PRXCA (peroxidase CA)
- AT2G18150 (Peroxidase superfamily protein)
- AT4G37520 (Peroxidase superfamily protein)
- AT5G06730 (Peroxidase superfamily protein)
- GSTF9 (glutathione S-transferase PHI 9)
- AT1G14550 (Peroxidase superfamily protein)
- AT2G22420 (Peroxidase superfamily protein)
- AT5G39580 (Peroxidase superfamily protein)
- AT2G35380 (Peroxidase superfamily protein)
- PRXIIF (peroxiredoxin IIF)
- AT5G64110 (Peroxidase superfamily protein)
- AT2G18980 (Peroxidase superfamily protein)
- AT4G11290 (Peroxidase superfamily protein)
- GPX1 (glutathione peroxidase 1)
- AtMg00910
- ANNAT1 (annexin 1)
- AT5G47000 (Peroxidase superfamily protein)
- MTM1
- AT2G24800 (Peroxidase superfamily protein)
- PER4 (Peroxidase superfamily protein)
- RHD2 (NADPH/respiratory burst oxidase protein D)
- GPX8 (glutathione peroxidase 8)
- TL29 (ascorbate peroxidase 4)
- AT2G34060 (Peroxidase superfamily protein)
- AT5G58390 (Peroxidase superfamily protein)
- NTRA (NADPH-dependent thioredoxin reductase A)
- AT5G15180 (Peroxidase superfamily protein)
- AT3G01190 (Peroxidase superfamily protein)
- CAT3
- AT1G24110 (Peroxidase superfamily protein)
- AT1G65990 (type 2 peroxiredoxin-related / thiol specific antioxidant / mal allergen family protein)
- AT2G41480 (peroxidase superfamily protein)
- AT3G28200 (Peroxidase superfamily protein)
- AT5G60010 (ferric reductase-like transmembrane component family protein)
- SELT (SELT-like protein precursor)
- GrxC5 (Glutaredoxin family protein)
- AT4G08780 (Peroxidase superfamily protein)
- CAT1 (catalase 1)
- AT5G19880 (Peroxidase superfamily protein)
- AT3G56350 (Iron/manganese superoxide dismutase family protein)
- AT1G19230 (Riboflavin synthase-like superfamily protein)
- RBOHD (respiratory burst oxidase homologue D)
- GPX7 (glutathione peroxidase 7)
- AT5G36270 (miscRNA)
- AT3G50990 (Peroxidase superfamily protein)
- ABCI4 (Cytochrome C assembly protein)
- AT1G71695 (Peroxidase superfamily protein)
- AT1G05250 (Peroxidase superfamily protein)
- APX6 (ascorbate peroxidase 6)
- RBOH F (respiratory burst oxidase protein F)
- AT5G17820 (Peroxidase superfamily protein)
- GR1
- AT4G11230 (Riboflavin synthase-like superfamily protein)
- AT1G30870 (Peroxidase superfamily protein)
- PRXR1 (Peroxidase superfamily protein)
- AT2G43480 (Peroxidase superfamily protein)
- AT4G25980 (peroxidase superfamily protein)
- GR (glutathione reductase)
- TPX1 (thioredoxin-dependent peroxidase 1)
- CAT2
- PRXCB (peroxidase CB)
- AT5G64120 (Peroxidase superfamily protein)
- APX1 (ascorbate peroxidase 1)
- APX2 (ascorbate peroxidase 2)
- TAPX (thylakoidal ascorbate peroxidase)
- AT1G65820 (microsomal glutathione s-transferase)
- AT1G60740 (Thioredoxin superfamily protein)
- AT2G37130 (Peroxidase superfamily protein)
- AT5G19890 (Peroxidase superfamily protein)
- PAP17 (purple acid phosphatase 17)
- AT4G31760 (peroxidase superfamily protein)
- GPX4 (glutathione peroxidase 4)
- PER64 (Peroxidase superfamily protein)
- AT1G49570 (Peroxidase superfamily protein)
- ccsA (cytochrome c biogenesis protein)
- NTRC (NADPH-dependent thioredoxin reductase C)
- AT1G68850 (Peroxidase superfamily protein)
- FSD1 (Fe superoxide dismutase 1)
- ALPHA DOX2 (alpha dioxygenase)
- AT5G66390 (Peroxidase superfamily protein)
- GPX2 (glutathione peroxidase 2)
- AT4G17690 (Peroxidase superfamily protein)
- DHAR2 (dehydroascorbate reductase 2)
- FSD2 (Fe superoxide dismutase 2)
- AT4G16270 (peroxidase superfamily protein)
- AT4G36430 (Peroxidase superfamily protein)
- RBOHB (respiratory burst oxidase-like protein)
- SAPX (stromal ascorbate peroxidase)
- FSD3 (Fe superoxide dismutase 3)
- AT1G77100 (peroxidase superfamily protein)
- RHS18 (root hair specific 18)
- AT5G51890 (Peroxidase superfamily protein)
- AT4G25090 (Riboflavin synthase-like superfamily protein)
- APX3 (ascorbate peroxidase 3)
- AT3G32980 (Peroxidase superfamily protein)
- PA2 (peroxidase 2)
- GPX5 (glutathione peroxidase 5)
- CSD3 (copper/zinc superoxide dismutase 3)
- PAP26 (purple acid phosphatase 26)
- DHAR1 (dehydroascorbate reductase)
- NTRB (NADPH-dependent thioredoxin reductase B)
- AT4G33870 (Peroxidase superfamily protein)
- AT2G38390 (Peroxidase superfamily protein)
- AT1G44970 (Peroxidase superfamily protein)
- AT2G38380 (Peroxidase superfamily protein)
- AT3G17070 (Peroxidase family protein)
- AT3G21770 (Peroxidase superfamily protein)
- AT4G37530 (Peroxidase superfamily protein)
- DHAR3 (dehydroascorbate reductase 1)
- GPX6 (glutathione peroxidase 6)
- AT5G40150 (Peroxidase superfamily protein)
- Prx37 (Peroxidase superfamily protein)
- AT3G42570 (peroxidase family protein)
- AT4G30170 (Peroxidase family protein)
- AT2G46320 (Mitochondrial substrate carrier family protein)
- CSD2 (copper/zinc superoxide dismutase 2)
- AT5G24070 (Peroxidase superfamily protein)
- RHS19 (root hair specific 19)
- AT2G18140 (Peroxidase superfamily protein)
- AT5G64100 (Peroxidase superfamily protein)
- AT4G26010 (Peroxidase superfamily protein)
- AT2G39040 (Peroxidase superfamily protein)
- DOX1 (Peroxidase superfamily protein)
- AT3G03670 (Peroxidase superfamily protein)
- AT1G34510 (Peroxidase superfamily protein)
- RCI3 (Peroxidase superfamily protein)

Identifier: GO:0016209
Parent terms: is a molecular_function
Child terms with annotated genes: glutathione-disulfide reductase (NADPH) activity (3); peroxidase activity (126); superoxide dismutase activity (10); thioredoxin-disulfide reductase (NADPH) activity (8); sulfiredoxin activity (1); glutathione dehydrogenase (ascorbate) activity (5)
